microRNA set: regulation of binding (GO:0051098)
Species: Rattus norvegicus
Database: miEAA, GO Annotations indirect mature

microRNAs (2):
- rno-miR-146a-5p
- rno-miR-29a-3p
